Organism: Homo sapiens
Source: Harmonizome dataset GO Biological Process Annotations
Set type: biological process
Association: gene-biological process associations from curated gene annotations
Measurement: association by literature curation

Genes (2):
RAB17 PIGR

Gene set: immunoglobulin transcytosis in epithelial cells mediated by polymeric immunoglobulin receptor
The process of transporting polymeric IgA and polymeric IgM immunoglobulin, via transcytosis mediated by the polymeric immunoglobulin receptor (pIgR), from the basolateral surface to apical surface of an epithelial cell. At the apical surface the immunoglobulin binding portion of the pIgRis cleaved and remains bound to the transported immunoglobulin as secretory component (SC). The same process is used for the transport and excretion of IgA immune complexes to the luminal surface of the mucosa. (Gene Ontology, GO_0002415)
Link: http://amigo.geneontology.org/amigo/term/GO:0002415
